Peeling skin syndrome
Homo sapiens, Enrichr library Rare Diseases AutoRIF ARCHS4 Predictions

Set type: genes associated with a disease
Resource: https://amp.pharm.mssm.edu/geneshot/

Genes (200):
CRYBG1, ALOXE3, GJB3, KRT6A, SPRR1A, RXRA, CLDN1, ANXA8L1, DUOXA1, TMEM79, WFDC5, LCE3E, WFDC12, SFN, CERS3, ALOX12B, CSTA, SACK1G, PSAPL1, SERPINB13, TNS4, FOXN1, CARD18, PKP1, SPRR2G,
SPRR1B, KRT17, CYP4F22, LCE1F, IVL, KRT16, ZNF750, PPL, KRT75, SERPINA12, RHCG, CDH3, SH3RF2, LCE3D, SULT2B1, LCE2A, KLK10, NBEAL2, LIMK2, ASPRV1, SLC10A6, FGFBP1, CRCT1, DCD, LYPD3,
IL20RB, LTB4R, DMKN, CALML5, IFFO2, NECTIN4, KRTDAP, IRF6, LY6D, NDRG1, FAM25BP, TGM1, SPRR2A, PLA2G4F, A2ML1, RNASE7, CWH43, LCE2D, STK24, KLK5, LY6G6C, EPS8L1, DSC1, KRT78, IL36G,
ENDOU, SPRR2E, PGLYRP4, KRT77, C1orf116, KLF5, IL37, KRT14, GSDMA, SERPINB5, LCE1B, KLK13, CST6, TRIM29, GLTP, PI3, POF1B, KLK7, PKP3, GPR87, KLK8, LCE2C, TGM3, CNFN, RNF39,
CLCA2, CDHR1, TP63, PNLIPRP3, SBSN, COL17A1, FLG, LCE2B, ADGRF4, FAM25A, KPRP, ABCA12, MINK1, LCE1A, PLA2G2F, JUP, SPRR4, LORICRIN, HAL, SLURP1, LCE6A, LCE1C, FERMT1, CRYBG2, EVPL,
SERPINB12, KPLCE, KRT15, BPIFC, SPRR2B, RDH12, SERPINB7, DEFB4B, LCE1E, XKRX, KRT10, RP1-20N18.10, KRT6B, DSP, CLTB, DSC3, ANXA8, KCNK7, S100A14, SDR9C7, FLG2, PERP, PLA2G4E, CTC-518B2.8, NECTIN1,
SPINK5, TACSTD2, S100A7A, ALDH3B2, PLCH2, SDR16C5, SACK1C, HR, KRT5, RAB25, KRT79, GJB5, LAD1, DSG3, GRHL3, LGALS7, CASP14, S100A7, FAT2, ALS2CL, IL36RN, KRT1, DGAT2L6, GJB2, SDC1,
TMPRSS11D, AHNAK2, PGLYRP3, LGALS7B, KRT2, LCE5A, GJB6, CALML3, SPRR2D, SACK1B, RAPGEFL1, SCEL, NCCRP1, GJB4, KRT6C, DEFB4A, KRT27, CAPNS2, CDSN, DSC2, AWAT2, DSG1, LIPM, AQP3, AADACL2
